GO term: methylthioribulose 1-phosphate dehydratase activity
Species: Canis lupus familiaris
Database: Gene Ontology annotations
Description: Catalysis of the reaction: S-methyl-5-thio-D-ribulose 1-phosphate = 5-(methylthio)-2,3-dioxopentyl phosphate + H2O.
Identifier: GO:0046570
Synonyms: 5-methylthioribulose-1-phosphate 4-dehydratase activity; methylthioribulose-1-phosphate dehydratase activity; S-methyl-5-thio-D-ribulose-1-phosphate hydro-lyase activity; S-methyl-5-thio-D-ribulose-1-phosphate hydro-lyase[5-(methylthio)-2,3-dioxopentyl-phosphate-forming]
Parent terms: is a hydro-lyase activity
Aspect: molecular function
Evidence codes: IBA biological aspect of ancestor; IEA electronic annotation

Genes annotated directly (1):
- APIP (APAF1 interacting protein): enables, IBA; IEA
